GO term: lens development in camera-type eye
Species: Gallus gallus
Database: Gene Ontology annotations
Description: The process whose specific outcome is the progression of the lens over time, from its formation to the mature structure. The lens is a transparent structure in the eye through which light is focused onto the retina. An example of this process is found in Mus musculus.
Identifier: GO:0002088
Synonyms: lens development; lens development in camera-style eye
Parent terms: is a animal gross anatomical part developmental process; part of camera-type eye development
Child terms with annotated genes: lens morphogenesis in camera-type eye (7); lens fiber cell differentiation (11)
Aspect: biological process
Evidence codes: IBA biological aspect of ancestor; IEA electronic annotation; IEP expression pattern; ISS sequence or structural similarity

Genes annotated directly (4):
- MED1 (mediator complex subunit 1): involved in, ISS; IEA
- PROX1 (prospero homeobox 1): involved in, IEP PMID:11789987; IEP PMID:15232737; IEA
- SIX3 (SIX homeobox 3): involved in, IEA; ISS
- WNT2B (Wnt family member 2B): involved in, IEP PMID:16258938

Genes annotated directly: involved in, IBA (11):
- CRYBG3 (crystallin beta-gamma domain containing 3)
- CRYBA1 (crystallin beta A1)
- CRYBB3 (crystallin beta B3)
- CRYBA4 (crystallin beta A4)
- CRYBA2 (crystallin beta A2)
- NHS (NHS actin remodeling regulator)
- CRYGN (crystallin gamma N)
- CRYAA (crystallin alpha A)
- CRYBB2 (crystallin beta B2)
- CRYBB1 (crystallin beta B1)
- LOC107054425 (epidermal differentiation-specific protein-like)

Further genes annotated to more specific terms (12):
ATF4, BCL2, BFSP1, CASP6, EPHA2, FGF2, HIPK2, NF2, SOX11, TDRD7, TMOD1, WNT7B
